Organism: Mus musculus
Source: miEAA, GO Annotations indirect mature

microRNAs (20):
mmu-let-7b-5p, mmu-let-7e-5p, mmu-miR-100-5p, mmu-miR-196a-5p, mmu-miR-196b-5p, mmu-miR-1a-3p, mmu-miR-206-3p, mmu-miR-324-3p, mmu-miR-329-3p, mmu-miR-340-5p, mmu-miR-362-3p, mmu-miR-425-5p, mmu-miR-466d-5p, mmu-miR-466i-5p, mmu-miR-466k, mmu-miR-466l-5p, mmu-miR-653-5p, mmu-miR-9-5p, mmu-miR-99a-5p, mmu-miR-99b-5p

microRNA set: growth plate cartilage development (GO:0003417)
